Organism: Homo sapiens
Source: Enrichr library CellMarker Augmented 2021
Set type: marker genes of a cell type
Resource: http://biocc.hrbmu.edu.cn/CellMarker/

Genes (97):
- ABLIM1 (actin binding LIM protein 1)
- ADGRG6 (adhesion G protein-coupled receptor G6)
- AFAP1L1 (actin filament associated protein 1 like 1)
- ALS2CL (ALS2 C-terminal like)
- AMOTL2 (angiomotin like 2)
- APP (amyloid beta precursor protein)
- ARHGAP29 (Rho GTPase activating protein 29)
- ARHGAP32 (Rho GTPase activating protein 32)
- ARSJ (arylsulfatase family member J)
- ASAP2 (ArfGAP with SH3 domain, ankyrin repeat and PH domain 2)
- ASPH (aspartate beta-hydroxylase)
- BACE2 (beta-secretase 2)
- C19orf33 (chromosome 19 open reading frame 33)
- CACHD1 (cache domain containing 1)
- CALD1 (caldesmon 1)
- CAPN2 (calpain 2)
- CARD10 (caspase recruitment domain family member 10)
- CAV1 (caveolin 1)
- CD9 (CD9 molecule)
- CNN3 (calponin 3)
- COL12A1 (collagen type XII alpha 1 chain)
- COL17A1 (collagen type XVII alpha 1 chain)
- COL4A1 (collagen type IV alpha 1 chain)
- CRIM1 (cysteine rich transmembrane BMP regulator 1)
- CTDSPL (CTD small phosphatase like)
- DOCK1 (dedicator of cytokinesis 1)
- DOCK9 (dedicator of cytokinesis 9)
- DSP (desmoplakin)
- EGFR (epidermal growth factor receptor)
- EMP1 (epithelial membrane protein 1)
- EPHA2 (EPH receptor A2)
- EXOC6B (exocyst complex component 6B)
- F2RL1 (F2R like trypsin receptor 1)
- F3 (coagulation factor III, tissue factor)
- FERMT1 (FERM domain containing kindlin 1)
- FGFBP1 (fibroblast growth factor binding protein 1)
- FLNB (filamin B)
- FRMD6 (FERM domain containing 6)
- FSTL1 (follistatin like 1)
- FZD6 (frizzled class receptor 6)
- GJB3 (gap junction protein beta 3)
- GPR39 (G protein-coupled receptor 39)
- ITGA2 (integrin subunit alpha 2)
- ITGA3 (integrin subunit alpha 3)
- ITGA6 (integrin subunit alpha 6)
- ITGAV (integrin subunit alpha V)
- ITGB1 (integrin subunit beta 1)
- ITGB4 (integrin subunit beta 4)
- ITGB6 (integrin subunit beta 6)
- JAG1 (jagged canonical Notch ligand 1)
- KIAA1671 (KIAA1671)
- KLF5 (KLF transcription factor 5)
- LAMA3 (laminin subunit alpha 3)
- LAMB1 (laminin subunit beta 1)
- LAMC2 (laminin subunit gamma 2)
- LIMA1 (LIM domain and actin binding 1)
- LPP (LIM domain containing preferred translocation partner in lipoma)
- LRRC1 (leucine rich repeat containing 1)
- MET (MET proto-oncogene, receptor tyrosine kinase)
- MTUS1 (microtubule associated scaffold protein 1)
- MYO1B (myosin IB)
- MYOF (myoferlin)
- NECTIN3 (nectin cell adhesion molecule 3)
- NPAS2 (neuronal PAS domain protein 2)
- NT5E (5'-nucleotidase ecto)
- NTN4 (netrin 4)
- OSBPL10 (oxysterol binding protein like 10)
- OSMR (oncostatin M receptor)
- PAM (peptidylglycine alpha-amidating monooxygenase)
- PARVA (parvin alpha)
- PCDH1 (protocadherin 1)
- PERP (p53 apoptosis effector related to PMP22)
- PHLDB2 (pleckstrin homology like domain family B member 2)
- PLEKHA1 (pleckstrin homology domain containing A1)
- PLS3 (plastin 3)
- PTPN14 (protein tyrosine phosphatase non-receptor type 14)
- PTPRK (protein tyrosine phosphatase receptor type K)
- PTPRM (protein tyrosine phosphatase receptor type M)
- RYK (receptor like tyrosine kinase)
- S100A16 (S100 calcium binding protein A16)
- SH3BP4 (SH3 domain binding protein 4)
- SH3D19 (SH3 domain containing 19)
- SH3RF2 (SH3 domain containing ring finger 2)
- SLC44A3 (solute carrier family 44 member 3)
- SNX7 (sorting nexin 7)
- SOWAHC (sosondowah ankyrin repeat domain family member C)
- SRPX2 (sushi repeat containing protein X-linked 2)
- SVIL (supervillin)
- TGFA (transforming growth factor alpha)
- TGFBR2 (transforming growth factor beta receptor 2)
- THBS1 (thrombospondin 1)
- TINAGL1 (tubulointerstitial nephritis antigen like 1)
- TM4SF1 (transmembrane 4 L six family member 1)
- TSPAN6 (tetraspanin 6)
- UACA (uveal autoantigen with coiled-coil domains and ankyrin repeats)
- YAP1 (Yes1 associated transcriptional regulator)
- YES1 (YES proto-oncogene 1, Src family tyrosine kinase)

Set: Colony-forming cell:Prostate
